methylated histone binding (GO:0035064)
Drosophila melanogaster, FlyEnrichr library GO Molecular Function 2018

Set type: genes annotated to a Gene Ontology molecular function

Genes (19):
ADD1, Cap-D3, CG7137, E(bx), HP1c, Jarid2, Kdm4A, Kdm4B, Kdm5, MRG15, Msh6, msl-3, Pc, Pcl, pygo, Sfmbt, Sgf29, Su(var)205, upSET
